Organism: Homo sapiens
Source: Enrichr library DisGeNET
Set type: genes associated with a disease
Resource: https://www.disgenet.org

Genes (95):
- SEPTIN5
- ABAT (4-aminobutyrate aminotransferase)
- ABCC8 (ATP binding cassette subfamily C member 8)
- ABCC9 (ATP binding cassette subfamily C member 9)
- ADCYAP1 (adenylate cyclase activating polypeptide 1)
- ALDH1A1 (aldehyde dehydrogenase 1 family member A1)
- ALDH1A2 (aldehyde dehydrogenase 1 family member A2)
- ATP13A2 (ATPase cation transporting 13A2)
- ATP1A3 (ATPase Na+/K+ transporting subunit alpha 3)
- BAD (BCL2 associated agonist of cell death)
- BECN1 (beclin 1)
- CBLL2 (Cbl proto-oncogene like 2)
- CNR1 (cannabinoid receptor 1)
- COMT (catechol-O-methyltransferase)
- CSF2 (colony stimulating factor 2)
- CX3CL1 (C-X3-C motif chemokine ligand 1)
- CX3CR1 (C-X3-C motif chemokine receptor 1)
- DAB1 (DAB adaptor protein 1)
- DCC (DCC netrin 1 receptor)
- DCTN1 (dynactin subunit 1)
- DDC (dopa decarboxylase)
- DMD (dystrophin)
- DNAJC6 (DnaJ heat shock protein family (Hsp40) member C6)
- DRD2 (dopamine receptor D2)
- DRD3 (dopamine receptor D3)
- EGFR (epidermal growth factor receptor)
- ENO2 (enolase 2)
- ESR1 (estrogen receptor 1)
- FHIT (fragile histidine triad diadenosine triphosphatase)
- FKBP1A (FKBP prolyl isomerase 1A)
- FRA18B (fragile site, aphidicolin type, common, fra(18)(q21.3))
- FRA6E (fragile site, aphidicolin type, common, fra(6)(q26))
- GBA1 (glucosylceramidase beta 1)
- GCH1 (GTP cyclohydrolase 1)
- GDNF (glial cell derived neurotrophic factor)
- GFRA1 (GDNF family receptor alpha 1)
- GFRA2 (GDNF family receptor alpha 2)
- GJA1 (gap junction protein alpha 1)
- GPR37 (G protein-coupled receptor 37)
- GRIK2 (glutamate ionotropic receptor kainate type subunit 2)
- GRM8 (glutamate metabotropic receptor 8)
- GSK3A (glycogen synthase kinase 3 alpha)
- GSR (glutathione-disulfide reductase)
- HMOX1 (heme oxygenase 1)
- HSPA9 (heat shock protein family A (Hsp70) member 9)
- HTRA2 (HtrA serine peptidase 2)
- IL1B (interleukin 1 beta)
- KCNJ11 (potassium inwardly rectifying channel subfamily J member 11)
- KCNJ8 (potassium inwardly rectifying channel subfamily J member 8)
- LRRK2 (leucine rich repeat kinase 2)
- LYN (LYN proto-oncogene, Src family tyrosine kinase)
- MAPT (microtubule associated protein tau)
- MMP3 (matrix metallopeptidase 3)
- MT-CO1 (mitochondrially encoded cytochrome c oxidase I)
- MUL1 (mitochondrial E3 ubiquitin protein ligase 1)
- NEDD8 (NEDD8 ubiquitin like modifier)
- NFKB2 (nuclear factor kappa B subunit 2)
- NGF (nerve growth factor)
- NOS1 (nitric oxide synthase 1)
- PACRG (parkin coregulated)
- PARK7 (Parkinsonism associated deglycase)
- PARP1 (poly(ADP-ribose) polymerase 1)
- PDYN (prodynorphin)
- PINK1 (PTEN induced kinase 1)
- PODXL (podocalyxin like)
- POLG (DNA polymerase gamma, catalytic subunit)
- PRKCD (protein kinase C delta)
- PRKN (parkin RBR E3 ubiquitin protein ligase)
- PRKRA (protein activator of interferon induced protein kinase EIF2AK2)
- PRL (prolactin)
- PTGS2 (prostaglandin-endoperoxide synthase 2)
- RELA (RELA proto-oncogene, NF-kB subunit)
- RET (ret proto-oncogene)
- SHH (sonic hedgehog signaling molecule)
- SLC11A2 (solute carrier family 11 member 2)
- SLC17A8 (solute carrier family 17 member 8)
- SLC18A2 (solute carrier family 18 member A2)
- SLC30A10 (solute carrier family 30 member 10)
- SLC6A3 (solute carrier family 6 member 3)
- SLC6A4 (solute carrier family 6 member 4)
- SNCA (synuclein alpha)
- SOD2 (superoxide dismutase 2)
- SRC (SRC proto-oncogene, non-receptor tyrosine kinase)
- TBP (TATA-box binding protein)
- TH (tyrosine hydroxylase)
- TP53 (tumor protein p53)
- UBE2E2 (ubiquitin conjugating enzyme E2 E2)
- UBE2K (ubiquitin conjugating enzyme E2 K)
- UBE2L3 (ubiquitin conjugating enzyme E2 L3)
- UBE2L6 (ubiquitin conjugating enzyme E2 L6)
- UBE2S (ubiquitin conjugating enzyme E2 S)
- UCN (urocortin)
- VHL (von Hippel-Lindau tumor suppressor)
- VIP (vasoactive intestinal peptide)
- WWOX (WW domain containing oxidoreductase)

Set: PARKINSON DISEASE 2, AUTOSOMAL RECESSIVE JUVENILE
